ANDROSTANDIOL
Homo sapiens, Probes & Drugs

Targets (19):
- GABRA1 (gamma-aminobutyric acid type A receptor subunit alpha1): biochemical pActivity 5.73
- GABRA2 (gamma-aminobutyric acid type A receptor subunit alpha2): biochemical pActivity 5.73
- GABRA3 (gamma-aminobutyric acid type A receptor subunit alpha3): biochemical pActivity 5.73
- GABRA4 (gamma-aminobutyric acid type A receptor subunit alpha4): biochemical pActivity 5.73
- GABRA5 (gamma-aminobutyric acid type A receptor subunit alpha5): biochemical pActivity 5.73
- GABRA6 (gamma-aminobutyric acid type A receptor subunit alpha6): biochemical pActivity 5.73
- GABRB1 (gamma-aminobutyric acid type A receptor subunit beta1): biochemical pActivity 5.73
- GABRB2 (gamma-aminobutyric acid type A receptor subunit beta2): biochemical pActivity 5.73
- GABRB3 (gamma-aminobutyric acid type A receptor subunit beta3): biochemical pActivity 5.73
- GABRD (gamma-aminobutyric acid type A receptor subunit delta): biochemical pActivity 5.73
- GABRE (gamma-aminobutyric acid type A receptor subunit epsilon): biochemical pActivity 5.73
- GABRG1 (gamma-aminobutyric acid type A receptor subunit gamma1): biochemical pActivity 5.73
- GABRG2 (gamma-aminobutyric acid type A receptor subunit gamma2): biochemical pActivity 5.73
- GABRG3 (gamma-aminobutyric acid type A receptor subunit gamma3): biochemical pActivity 5.73
- GABRP (gamma-aminobutyric acid type A receptor subunit pi): biochemical pActivity 5.73
- GABRQ (gamma-aminobutyric acid type A receptor subunit theta): biochemical pActivity 5.73
- GPBAR1 (G protein-coupled bile acid receptor 1): cellular pActivity 5.15
- LMNA (lamin A/C): biochemical pActivity 4.6
- SHBG (sex hormone binding globulin): biochemical pActivity 9.11
